Organism: Homo sapiens
Source: miEAA, miRWalk GO mature

microRNAs (37):
hsa-let-7d-5p hsa-let-7e-5p hsa-miR-101-3p hsa-miR-1226-3p hsa-miR-1229-3p hsa-miR-124-3p hsa-miR-125b-5p hsa-miR-126-3p hsa-miR-1260b hsa-miR-145-5p hsa-miR-155-5p hsa-miR-16-5p hsa-miR-17-5p hsa-miR-183-5p hsa-miR-194-5p hsa-miR-199a-3p hsa-miR-199a-5p hsa-miR-20a-5p hsa-miR-20b-5p hsa-miR-21-5p hsa-miR-221-3p hsa-miR-23a-3p hsa-miR-23b-3p hsa-miR-26b-5p hsa-miR-324-3p
hsa-miR-330-3p hsa-miR-335-5p hsa-miR-337-3p hsa-miR-342-5p hsa-miR-425-5p hsa-miR-615-3p hsa-miR-663a hsa-miR-7-5p hsa-miR-92a-3p hsa-miR-93-3p hsa-miR-93-5p hsa-miR-98-5p

microRNA set: GO0032870 cellular response to hormone stimulus
